# atrium

Organism: Homo sapiens
Source: Harmonizome dataset TISSUES Text-mining Tissue Protein Expression Evidence Scores
Set type: tissue
Association: protein-tissue associations from automated text-mining of biomedical literature
Measurement: association by text-mining

In the heart, the atrium is an upper chamber found on both sides of the heart. The left atrium receives red, oxygenated blood from the lungs by way of the pulmonary veins. The right atrium receives dark red blood from the other parts of the body. (BRENDA Tissue and Enzyme Source Ontology, BTO_0000903)

Genes (727):
NPPA, HCN4, REN, NPPB, ACE, GJA5, PCLAF, KCNA5, SCN5A, PLN, GJA1, HCN2, HRH2, CRP, TNNT2, ALB, GJC1, HCN1, KCNJ3, KCNJ5, AVP, ADM, EDN1, NPPC, PAM,
SHOX2, ADRB2, KNG1, ADRB1, CALCA, RYR2, TBX3, TNNI3, MYH6, DNAH8, KCNQ1, KCNJ2, ADCY2, CHRM2, CA5B, SERPINC1, PAAF1, PHGDH, TBX18, EDNRA, PLAT, PDZK1IP1, ACHE, RPIA, F2,
NPY, AFG2A, ADORA1, TAC1, NPR3, ETV3, CPB1, CASQ2, CACNA1G, CASQ1, MYL3, MLX, MYL2, TH, NPR1, IL6, USH1G, NOTCH1, GUCY2C, RARS1, ANK2, MYL1, NKX2-5, ATP2A2, NOS3,
INS, AHSP, ADO, TBX1, PITX2, RYR1, PDSS1, UBR5, C18orf54, PIK3C2A, HCN3, GATA4, DAND5, CHAT, TBX5, KCNE1, PTP4A1, SOD2, PRAC1, MME, ISL1, F3, MMP9, SLC8A1, TBX2,
COLQ, EVC, KAT2B, ERG, MYBPC3, DBH, VWF, MYH7, SST, YME1L1, TERF2, CNTN3, F5, OPN3, PDE4A, TIMP1, LIMS1, AGT, PF4, PNMT, PPBP, FBXO17, CALM3, CALM2, KCNE3,
CALM1, MYL12B, HTR3A, KCNA4, BCHE, GAP43, NPS, MICU2, LBR, SARS1, ADA, CACNA1C, KCNJ11, OR13C4, SLC35B2, KCNJ12, VIP, MMP2, CCNA2, RGS6, AGTR1, EFS, SELP, TIMP4, GNA15,
DNAJC5, KCNJ4, MB, GNA11, CYP11B2, POPDC2, THBD, KCNAB1, TRDN, EDN3, MGAM, GAPDH, CMA1, HBA2, WT1, POMC, OR10X1, UCN2, EDN2, MSTO1, TNF, MLC1, KCNB2, KCNE2, MEF2A,
ADRB3, SUCLG2, CCN2, TTN, KLHL27, GAR1, NANP, UTS2, UCN, IARS1, IRX4, HRH1, GCG, KCNA2, DECR1, HBE1, RALA, PTH, DNAI1, TRPM4, RGS4, TBX20, CAT, SRA1, FUT2,
UTS2R, SLN, SCN3B, KCNJ8, THOP1, MAVS, SHD, WRNIP1, PIDD1, CALCRL, SMUG1, RAC3, PRKAR1A, ITPR1, IVL, RAC1, ATP5ME, HBA1, PHF12, CHRM3, CDK5RAP1, CASK, CPA6, HSPA4, SHOX,
AFP, ERAS, SERPINF2, DLL1, BMP10, MEF2C, HAND2, RGS2, EVC2, ADCYAP1, SMOX, KCNH2, RGS5, KCNE4, CILK1, MMP1, ACSL1, NGF, KCNA6, RYR3, CTF1, NPTXR, HRH3, INA, ATG4A,
ECI1, PLAA, KCND3, ATG4D, PTGDS, F9, SERPINE1, GPANK1, IGLV9-49, KCNC1, TBXAS1, HOMEZ, IGLV2-14, PRSS30P, TIMP2, KCNN3, JKAMP, CD34, RGS18, ZFPM2, UTS2B, TGFB1, ADM2, PRKAR1B, FOXO4,
MON1A, CACNA1S, ENO2, PLG, CACNA1H, COX5A, SCN1B, MEF2D, SACS, TBK1, DNTT, CNGB1, LATS2, OR10T2, HAND1, PLD5, F8, PER1, CACNA2D2, ITPR3, FOS, GJA4, MYBPC1, C5AR1, CST3,
BACE2, LRCH1, PTGIR, EHMT1, NR3C2, PANK4, SCN8A, CASP3, TP53INP1, ITPR2, B3GAT1, DUOXA1, KCNK10, NCBP1, HLA-DOB, ACTB, CD59, LSS, PTCH1, KCNJ13, TTR, ADRA1D, MAPT, AP2A2, KCNN2,
ACTG1, PWP1, GOT2, GAPVD1, SSX2IP, EQTN, PRL, PER2, MEGF9, CAST, KCNK3, ZCCHC7, RAP2A, ATP1A3, DNPEP, PRPSAP1, CS, PTH1R, BLVRA, CHGA, AKT1, PHF21A, ZBTB48, IPPK, ANK1,
ENPEP, DR1, TFPI, PDE5A, HTRA2, EMD, NAAA, GOT1, SLC25A1, DUOX2, DUOX1, MYLK, ZFYVE1, TPTE, PRKAG2, POPDC1, LRRC25, FGD1, MYBPC2, SKAP2, PDYN, PODXL, LDHA, PHYHIP, GNAI2,
LAX1, MNAT1, PAOX, TSKU, LST1, CPLX4, TK2, IL10, IGF1, PPIG, SLC25A16, AKAP5, OR5K1, KCNJ9, CD1C, MNX1, S100A1, ACTC1, USO1, RNASEH2A, NMT1, CORIN, ACE2, CFH, SRR,
SLC38A4, IER3, FTL, SON, LRCH4, ADRA2B, ADCY6, CA2, NTS, SYP, ITGA2B, FTH1, HSPD1, NT5E, HTR1D, PRRC2A, CAV3, HLA-DMA, NPR2, CSAD, HSD11B2, RAET1E, MYL7, ACOT7, LCK,
HLA-DPA1, MT-ATP8, SAMD8, LRPAP1, RRBP1, PDE2A, TNNI1, CPSF4, FBL, TES, FGF23, AKR1B1, CACNB1, PRB3, KCNG1, PATE1, SDHB, PDE3A, FBXL15, MPO, SLC6A2, RERE, SLC6A11, GIN1, CACNA2D1,
PTPRN2, KCNA7, KMT2A, PYGB, MSL2, PYGL, ACKR5, ARL15, STX8, ANK3, PYGM, ADRA1A, CXCL8, RGS3, SCN2B, DHDH, GHRL, TRIP10, LCLAT1, BRINP3, OR4F29, S1PR3, ATP1A4, ICAM1, CACNB2,
KCNAB2, CHRM4, TNFRSF11B, SCN4B, CINP, REXO2, PCSK6, HEY2, ECE1, CALCB, CDC5L, MIR133B, CALB2, SLC18A3, FKBP1A, SH3BP5, COX6A2, AHSA1, OR10R2, AMY2A, IAPP, FURIN, SERPINA4, PRM3, PER3,
OXTR, FN1, PEX12, RAMP2, PRSS23, SLC22A20P, KLF6, LIG3, HSPB3, CRH, KCNK4, KCNAB3, DLG1, ESCO1, ATP2C1, TMEM43, FBLL1, PROS1, TBXA2R, TNC, RHOV, ACOT13, NFATC4, CTSC, ATP10A,
PPT1, PSMD13, REST, TRPV1, QKI, ALLC, DCT, SCN3A, CUL5, UBE2D3, MYOG, PENK, CSNK2A2, CAV1, ATP6AP2, DEXI, KCNE5, LMCD1, ADAMTS18, FAT1, TPRG1L, KCNK6, MYEF2, MCM8, EDNRB,
KCNN1, OR10K1, ALPG, JPT1, ALPL, GREM2, S1PR1, SPTBN1, ALPP, TRPC1, ABCC8, PRKACA, CABIN1, RSPH1, CNOT2, PPA2, GFRA2, RIC8A, KCNJ6, HTR1B, PDCL3, FBLN1, SLC22A16, KIR2DL4, CACNA1D,
C1QTNF5, MARCHF1, MINK1, MASP1, CSRP3, BANP, LPXN, EFNA3, MYOZ1, LVRN, SET, LOXL2, SPATA21, SYCP3, ANXA6, CNR1, FXYD5, ADCY1, HAUS3, DMPK, RRAD, COL3A1, S1PR2, SETD7, PTGIS,
RCAN2, IGLV3-10, ARR3, TMEM51, WRAP73, DNPH1, GJA3, THEM5, TMOD1, HES4, CTRC, ARHGEF16, EHF, RASA1, GJA8, COX10, CLCN2, GLS, AMH, GNB1, TENM2, BARX1, SSB, NRTN, UNC45B,
SIX5, PIGP, APP, INVS, COX8A, USP8, NECTIN1, PKN2, GNAL, RXRA, DERA, TIMP3, IFT122, TRIM25, C4A, TXNRD2, SERPIND1, KCNIP2, STN1, EXOSC10, AIRE, GJB3, CD2, HELZ, TTC34,
ATP1A1, OR3A1, FAM131C, GLS2, TADA3, KCNA1, SELENBP1, ZNF185, SCPEP1, NKX6-2, MBTPS1, PKP2, ID2, ADGRV1, PAK1, PDPN, SDCBP, MYSM1, ACTN2, PROC, PPP1R12A, NAP1L2, SEMA3D, MMP14, ATRX,
PARVA, PRKCSH, CYREN, KL, MRI1, DPT, UCN3, LGALS3, ARID1A, THBS4, MIR21, MMUT, IGLV5-48, ADD1, KRT86, QSOX1, ABR, HHAT, CD40LG, HTR2B, GAGE12F, RHOA, PTPN1, IFI44, MAP3K12,
NQO1, RAMP3, IRX5, EXOC2, GDF1, KAT8, LRRC38, SEMA6C, PIK3CA, TPGS2, LARGE2, BET1, GATA5, FMO1, MIB2, ODC1, IDS, SCN10A, SAG, GSN, DLEC1, PDE1A, SLURP1, ATP5F1A, APOH,
FOXF2, FBN1
